positive regulation of endodeoxyribonuclease activity
Mus musculus, Gene Ontology annotations

Any process that activates or increases the frequency, rate or extent of endodeoxyribonuclease activity, the hydrolysis of ester linkages within deoxyribonucleic acid by creating internal breaks.

Identifier: GO:0032079
Synonyms: up regulation of endodeoxyribonuclease activity; up-regulation of endodeoxyribonuclease activity; upregulation of endodeoxyribonuclease activity
Parent terms: is a regulation of endodeoxyribonuclease activity; is a positive regulation of deoxyribonuclease activity
Aspect: biological process
Evidence codes: ISO sequence orthology

Genes annotated directly (1):
- Akt1 (Akt serine/threonine kinase 1): involved in, ISO
